Organism: Homo sapiens
Source: Enrichr library Virus-Host PPI P-HIPSTer 2020
Set type: human proteins that interact, or are predicted to interact, with a virus or viral protein
Resource: http://phipster.org/

Genes (31):
- AP2A1 (adaptor related protein complex 2 subunit alpha 1)
- APP (amyloid beta precursor protein)
- ARHGEF4 (Rho guanine nucleotide exchange factor 4)
- ATM (ATM serine/threonine kinase)
- BRCA1 (BRCA1 DNA repair associated)
- CSNK2A1 (casein kinase 2 alpha 1)
- CTNNB1 (catenin beta 1)
- ELAVL1 (ELAV like RNA binding protein 1)
- ESR1 (estrogen receptor 1)
- FN1 (fibronectin 1)
- GRB2 (growth factor receptor bound protein 2)
- ITGA4 (integrin subunit alpha 4)
- NPM1 (nucleophosmin 1)
- PFAS (phosphoribosylformylglycinamidine synthase)
- RB1 (RB transcriptional corepressor 1)
- RBL1 (RB transcriptional corepressor like 1)
- RBL2 (RB transcriptional corepressor like 2)
- SFN (stratifin)
- SRC (SRC proto-oncogene, non-receptor tyrosine kinase)
- STAT1 (signal transducer and activator of transcription 1)
- STAT3 (signal transducer and activator of transcription 3)
- SUMO2 (small ubiquitin like modifier 2)
- TP53 (tumor protein p53)
- TRIM28 (tripartite motif containing 28)
- VCAM1 (vascular cell adhesion molecule 1)
- YWHAB (tyrosine 3-monooxygenase/tryptophan 5-monooxygenase activation protein beta)
- YWHAE (tyrosine 3-monooxygenase/tryptophan 5-monooxygenase activation protein epsilon)
- YWHAG (tyrosine 3-monooxygenase/tryptophan 5-monooxygenase activation protein gamma)
- YWHAH (tyrosine 3-monooxygenase/tryptophan 5-monooxygenase activation protein eta)
- YWHAQ (tyrosine 3-monooxygenase/tryptophan 5-monooxygenase activation protein theta)
- YWHAZ (tyrosine 3-monooxygenase/tryptophan 5-monooxygenase activation protein zeta)

Gene list: Human gammaherpesvirus 8 ORF44 (gene: ORF44)
